iModulon: UC-K12-7 iModulon
Species: Escherichia coli K-12 MG1655
Database: iModulonDB, dataset modulome
Function: Unknown
Category: Unknown
Method: independent component analysis of an RNA expression compendium
Expression variance explained: 0.41%

Member genes:
- yafU (b0218): putative inner membrane protein [Function unknown]
- ylbH (b0499): putative RHS domain-containing protein YlbH [Cell wall/membrane/envelope biogenesis]
- ybcQ (b0551): DLP12 prophage; putative antitermination protein [Transcription]
- ybfB (b0702): uncharacterized protein YbfB
- ycdU (b1029): uncharacterized protein YcdU
- iraM (b1160): anti-adaptor protein IraM, inhibitor of sigma(S) proteolysis [Transcription]
- ychS (b1228): putative uncharacterized protein YchS
- ynfN (b1551): Qin prophage; protein YnfN
- essQ (b1556): Qin prophage; putative S lysis protein [Function unknown]
- yoaI (b1788): protein YoaI
- yfcR (b2335): putative fimbrial protein YfcR [Cell motility]
- ypdI (b2376): colanic acid synthesis putative lipoprotein YpdI
- yffQ (b2448): CPZ-55 prophage; uncharacterized protein YffQ
- ygjH (b3074): putative tRNA-binding protein YgjH [Translation, ribosomal structure and biogenesis]
- yiaB (b3563): conserved inner membrane protein YiaB [Function unknown]
- frwB (b3950): putative PTS enzyme IIB component FrwB [Carbohydrate transport and metabolism]
- yjaA (b4011): stress response protein [Function unknown]
- nrfF (b4075): putative formate-dependent nitrite reductase complex subunit NrfF [Inorganic ion transport and metabolism]
- ykfM (b4586): uncharacterized protein YkfM
- ymgI (b4593): uncharacterized protein YmgI
- ymgJ (b4594): uncharacterized protein YmgJ
- yqcG (b4682): cell envelope stress response protein YqcG
- ylcJ (b4733): protein YlcJ
- ymdG (b4737): protein YmdG
- yncO (b4745): protein YncO
- yneP (b4747): protein YneP
